Relations of Homo sapiens PDAP1 in curated interaction databases, through Pathway Commons

PDAP1 interacts with APP (BioGRID) [PMID 21832049]; ASAP2 (BioGRID) [PMID 35831314]; BAG1 (BioGRID) [PMID 35831314]; BAP1 (BioGRID) [PMID 35446349]; BICD2 (BioGRID) [PMID 28718761]; BMI1 (IntAct) [PMID 34316702]; CD74 (IntAct/BioGRID) [PMID 30833792]; CDH1 (BioGRID) [PMID 25468996]; CLTB (BioGRID) [PMID 26344197]; CSNK2A1 (IntAct/BioGRID) [PMID 22113938]; CWC22 (BioGRID) [PMID 34133714]; DCAF15 (BioGRID) [PMID 31452512]; DDX60 (IntAct/BioGRID) [PMID 30833792]; DIMT1 (BioGRID) [PMID 35271311]; DISC1 (IntAct/BioGRID) [PMID 29961565]; DPPA4 (BioGRID) [PMID 26687479]; E2F4 (BioGRID) [PMID 35253629]; ECT2 (BioGRID) [PMID 31586073]; EFTUD2 (BioGRID) [PMID 28515276]; EGFR (IntAct/BioGRID) [PMID 28065597, 34591642]; FAM114A2 (BioGRID) [PMID 35831314]; FN1 (IntAct/BioGRID) [PMID 19738201]; FOXO1 (BioGRID) [PMID 36964488]; FZD7 (IntAct/BioGRID) [PMID 28298427]; GBF1 (BioGRID) [PMID 31519766].
PDAP1 interacts with H2BC10 (IntAct/BioGRID) [PMID 25281560]; H2BC4 (IntAct/BioGRID) [PMID 25281560]; H2BC6 (IntAct/BioGRID) [PMID 25281560]; H2BC7 (IntAct/BioGRID) [PMID 25281560]; H2BC8 (IntAct/BioGRID) [PMID 25281560]; HMGN3 (BioGRID) [PMID 35831314]; HNRNPH1 (BioGRID) [PMID 26760575]; HSPA1A (BioGRID) [PMID 32687490]; HSPA1B (BioGRID) [PMID 32687490]; HSPA7 (BioGRID) [PMID 32687490]; HUWE1 (BioGRID) [PMID 25147182]; IFI16 (BioGRID) [PMID 25693804]; INTS13 (BioGRID) [PMID 35831314]; KBTBD4 (BioGRID) [PMID 33417871]; KLHL36 (BioGRID) [PMID 33961781]; KRTAP4-12 (HPRD) [PMID 16189514]; LIN37 (IntAct) [PMID 17531812]; LIN54 (IntAct) [PMID 17531812]; LMNA (BioGRID) [PMID 22412018, 35831314]; LRRC59 (BioGRID) [PMID 32788342]; MAB21L2 (IntAct/BioGRID) [PMID 30833792]; MAP2K3 (IntAct/BioGRID) [PMID 31980649]; MAPT (IntAct/BioGRID) [PMID 26269332, 35063084]; MED4 (IntAct/BioGRID) [PMID 25281560]; NAA40 (BioGRID) [PMID 33916271].
PDAP1 interacts with NIT1 (BioGRID) [PMID 33961781]; PAK4 (IntAct) [PMID 29100370]; PANK4 (BioGRID) [PMID 35831314]; PDGFA (BioGRID/HPRD) [PMID 8780057]; PDGFB (BioGRID/HPRD) [PMID 8780057]; PDGFRB (HPRD) [PMID 11331882]; PELI1 (IntAct) [PMID 32296183]; PHLPP1 (BioGRID) [PMID 33397691]; PLEKHA4 (BioGRID) [PMID 31091453]; POU5F1 (BioGRID) [PMID 26687479]; PRKAA1 (BioGRID) [PMID 35831314]; PRMT1 (BioGRID) [PMID 35271311]; PRNP (IntAct/BioGRID) [PMID 29791485]; RAI1 (BioGRID) [PMID 35271311]; RBM8A (BioGRID) [PMID 26344197]; RHBDD1 (BioGRID) [PMID 31177093]; RPL10 (IntAct/BioGRID) [PMID 26496610]; RPS11 (BioGRID) [PMID 35271311]; SEC24A (BioGRID) [PMID 35831314]; SF1 (BioGRID) [PMID 34133714]; SNX2 (BioGRID) [PMID 35831314]; SRM (BioGRID) [PMID 35831314]; STAU1 (BioGRID) [PMID 36232890]; SWSAP1 (IntAct) [PMID 31665741]; TDG (BioGRID) [PMID 35831314].
PDAP1 interacts with TIPARP (BioGRID) [PMID 35439318]; TRIM25 (BioGRID) [PMID 29117863]; TRIM67 (BioGRID) [PMID 36215168]; U2AF2 (BioGRID) [PMID 26641092]; VIRMA (BioGRID) [PMID 29507755]; XPO1 (BioGRID) [PMID 26673895]; XRCC6 (BioGRID) [PMID 30585729]; ZRANB1 (BioGRID) [PMID 35944360].